# 1-NM-PP1

Organism: Homo sapiens
Source: DSigDB
Evidence: PubChem bioassay activity

Targets (4):
- SMAD3 (SMAD family member 3): Potency 14.1254 uM
- CFTR (CF transmembrane conductance regulator)
- MDM2 (MDM2 proto-oncogene)
- MDM4 (MDM4 regulator of p53)
